Gene set: Carotid Stenosis
Species: Homo sapiens
Database: Harmonizome dataset dbGAP Gene-Trait Associations
Set type: trait
Association: gene-trait associations curated from genetic association studies
Measurement: genetic association by data aggregation from genome-wide association and other genetic association studies

Genes (17):
CTNNA1, NAPG, TBC1D4, B4GALT1, SBF2, NCOA2, CNTN5, CDKN2B-AS1, EPB41L3, ETV6, ADGRV1, UBLCP1, DIP2A, LHFPL6, TBC1D1, CERS6, LHFPL1
